# KNG1

Organism: Homo sapiens
Source: miEAA, NPInter mature

microRNAs (36):
hsa-miR-10a-3p hsa-miR-1179 hsa-miR-1224-3p hsa-miR-1256 hsa-miR-136-3p hsa-miR-138-2-3p hsa-miR-151a-3p hsa-miR-1827 hsa-miR-183-3p hsa-miR-18a-3p hsa-miR-1912-3p hsa-miR-1913 hsa-miR-2116-3p hsa-miR-2117 hsa-miR-224-3p hsa-miR-3116 hsa-miR-3136-5p hsa-miR-3147 hsa-miR-3163 hsa-miR-324-3p hsa-miR-4253 hsa-miR-4254 hsa-miR-4257 hsa-miR-4260 hsa-miR-455-3p
hsa-miR-499a-3p hsa-miR-513c-5p hsa-miR-514b-3p hsa-miR-522-3p hsa-miR-548u hsa-miR-550a-5p hsa-miR-578 hsa-miR-759 hsa-miR-876-3p hsa-miR-92a-1-5p hsa-miR-942-5p
